Organism: Bos taurus
Source: Gene Ontology annotations
Aspect: biological process
Evidence codes: IBA biological aspect of ancestor; IEA electronic annotation

Genes annotated directly (4):
- RGS9 (regulator of G protein signaling 9): involved in, IBA
- DRD5 (dopamine receptor D5): involved in, IBA
- SLC1A1 (solute carrier family 1 member 1): involved in, IEA
- GNAO1 (G protein subunit alpha o1): involved in, IBA

Further genes annotated to more specific terms (13):
PTGER1, DRD1, GNA11, DRD3, DRD2, DRD4, GNAL, GNA15, GNB1, GNA14, GNAS, GNG2, GNAI1

GO term: G protein-coupled dopamine receptor signaling pathway
A G protein-coupled receptor signaling pathway initiated by a dopamine binding to its receptor on the surface of a target cell, and ending with the regulation of a downstream cellular process.
Identifier: GO:0007212
Parent terms: is a G protein-coupled receptor signaling pathway; part of cellular response to dopamine
Child terms with annotated genes: adenylate cyclase-activating dopamine receptor signaling pathway (8); adenylate cyclase-inhibiting dopamine receptor signaling pathway (4); phospholipase C-activating dopamine receptor signaling pathway (4)
